Transcription factor: SMAD3 (SMAD family member 3)
Organism: Homo sapiens
Source: UniBind robust binding sites (part 1 of 5)
Method: ChIP-seq peaks with a well-placed motif match, within 1000 bases of a transcription start site; from most of the collection's experiments

Genes with a site, most supported first (11863):
AC114489.1, STK40, PDZK1, DNM3, ENSG00000227925, ENSG00000258082, VIM, FANK1-AS1, DENND2B, LOC124902629, ENSG00000289919, P2RY6, AC121338.1, BEST3, WSB2, AL133313.1, AL049839.3, CYFIP1, SMAD6, AC104758.2, AC115102.1, ENSG00000286505, KCTD11, ENSG00000227036, NPLOC4,
LINC01910, COQ8B, ENSG00000267685, ENSG00000268669, ENSG00000269706, ENSG00000274949, AL158042.1, Y_RNA, MYT1, CLDN14-AS1, ENSG00000289221, AC099541.1, COL7A1, ENSG00000285685, RBPJ, AC097372.1, LINC02236, LOC124900637, NREP, LINC02863, NDST1, MIR378H, LOC105374971, RNU6-863P, CTSB,
MIR6876, NACA4P, LOC124900268, PLEC, GLDC, ENSG00000289159, RNF224, PIK3CD-AS2, AC092265.1, LAPTM5, SPOCD1, ENSG00000237352, AL353651.1, LINC02884, ENSG00000238279, S100A2, LMNA, TAGLN2, ENSG00000228917, ENSG00000226570, CAPN2, GUK1, AL161640.1, ENKUR, JMJD1C,
BLOC1S2, OLMALINC, ENSG00000289301, AP006621.4, CD151, ENSG00000255443, PPP1R14B, PPP1R14B-AS1, SLC25A45, ENSG00000289883, RIN1, SYT12, CLCF1, ENSG00000256514, AP003419.3, LINC01537, TENM4-AS1, GABARAPL1, AC022509.4, ENSG00000274293, AC008083.2, KRT80, AC011601.1, AC010201.1, MIR5700,
SDSL, LOC105370047, ALOX5AP, LINC00460, LOC107984709, SNORD114-28, LOC105370777, ENSG00000259354, PPCDC, LITAF, AC009093.6, ADGRG1, CD68, MAP2K3, KRTAP2-3, SEPTIN9, ENSG00000267737, AC100791.1, SLC16A3, TGIF1, DLGAP1-AS6, RNU6-993P, GNA15-DT, DPP9, GATAD2A,
FXYD5, ENSG00000289845, AXL, PPP1R13L, ERCC1, PTPRH, AC105450.1, RTN4, STAMBP, TMEM127, AC017002.6, PAX8, AC068282.2, LYPD1, ENSG00000234663, AC006460.1, DSTN, AL035420.1, AL161937.1, LINC01275, LINC01270, ENSG00000288555, ABCG1, ENSG00000289489, LOC105372988,
HRH1, VGLL4, ENSG00000228242, ENSG00000290044, SPATA12, RPL24, ENSG00000244119, ENSG00000279320, AP2M1, ENSG00000214145, SLC49A3, LINC02265, LOC101927259, INPP4B, ENSG00000249071, OXCT1, LOC105378998, LUCAT1, Metazoa_SRP, FGF1, RNU6-588P, ENSG00000241907, PRR7, ENSG00000246334, ENSG00000248996,
BRD2, MRPL2, KLC4, ENSG00000231881, TMEM184A, ENSG00000251802, SERPINE1, TRBV12-2, RNU6ATAC32P, RDH10-AS1, ENSG00000253227, ENSG00000280326, ENSG00000229694, AL158071.4, GSN, NIBAN2, STXBP1, LOC124900275, IKBKG, CLCN6, MTHFR, DHRS3, AC254633.1, ENSG00000288927, LOC107984928,
MIR4425, SESN2, LINC01778, LOC107984948, SLC44A3-AS1, TMIGD3, LINC02868, CDC42SE1, GABPB2, S100A16, CRABP2, ENSG00000289141, FCRLA, LRRC52-AS1, UCK2, LOC124900414, LAMB3, RNU5A-8P, LOC102723834, LOC124904546, ENSG00000289377, AL139161.1, ENSG00000229672, ENSG00000242147, ENSG00000225652,
SFXN3, PHLDA2, LINC02709, LPXN, ENSG00000289621, RN7SKP192, FADS3, ENSG00000289259, SPTBN2, ANAPC15, PDE2A-AS1, TAGLN, AP004609.1, ENSG00000263873, TRIM29, LOC105369558, LINC02098, AC005293.1, AC005865.2, ENSG00000291189, ZNF384, ENSG00000289303, ENSG00000255968, VDR, ENSG00000289854,
ENSG00000278400, LOC390332, ENSG00000256083, AC138123.1, TMCC3, RN7SKP11, TXNRD1-AS1, TXNRD1, AC084018.2, DENR, SLC46A3, ENSG00000176124, PRECSIT, ENSG00000290808, PNP, ENSG00000259003, ENSG00000259054, CHMP4A, ENSG00000254692, ENSG00000214900, ENSG00000258711, ENSG00000258537, PLEKHG3, MAP3K9, LOC124903422,
LINC02205, NPTN, RN7SL346P, FURIN, TNFRSF12A, CLDN6, ENSG00000198106, ENSG00000289029, ALDOA, AC093512.1, ENSG00000260899, TMEM265, LOC388282, PLEKHG4, IST1, LINC01572, COTL1, ANKRD11, URAHP, CAMKK1, PITPNM3, ENSG00000260328, LINC03146, CORO6, NR1D1,
ENSG00000267446, WNT3, CUEDC1, TEX2, H3-3B, SPHK1, MGAT5B, ENSG00000262001, AP000864.1, TTC39C, AC090409.1, SERPINB7, AC015819.2, ENSG00000264116, FSTL3, AC092068.2, ENSG00000290068, ENSG00000273654, IQCN, ENSG00000259242, CAPNS1, POLR1G, DMPK, AC144450.1, GREB1,
ENSG00000227938, YPEL5, LTBP1, LINC03063, AC009236.1, ENSG00000239332, AC062037.3, GPR39, ENSG00000254552, ENSG00000283451, LOC128706665, ENSG00000237259, PROCR, RNU6ATAC38P, LINC01271, AP001596.1, RUNX1-AS1, ENSG00000159216, PDXK, AP001053.1, TXNRD2, SMTN, Z82244.2, MYH9, LOC102723663,
ALS2CL, UCN2, ENSG00000240766, QTRT2, CCDC191, LOC105374088, TM4SF1, TM4SF1-AS1, ARL14, AC084211.1, PSMD2, WDR1, TMEM156, RNA5SP160, EIF4E, ENSG00000251312, AC078850.2, PALLD, RAI14, ENSG00000248884, AC093278.2, AC123595.1, AC123595.2, MIR583, CSF2,
SLC22A4, SYNPO, LARP1, LOC105377730, ENSG00000289170, HNRNPH1, ENSG00000219993, GCNT2P1, EDN1, ENSG00000289863, LNC-LBCS, PPP1R18, CUTA, MIR587, LINC02541, LAMA2, ENSG00000229017, ENSG00000289851, AL627422.2, ACTB, AQP1, CLDN4, AC000065.2, MUC12-AS1, LOC105375440,
CPA4, MIR3926-1, MIR3926-2, CHILL1, ENSG00000233858, AC022034.4, RPL5P24, PCAT2, MIR1208, LY6K, PLGRKT, AL133477.3, CTSV, RPL31P43, HDHD3, DAB2IP, AL359636.1, AL359636.2, RN7SL30P, PTPA, AL161785.2, RXRA, MIR4669, PLP2, KDM5C,
PLEKHN1, ACOT7, PLEKHG5, AGTRAP, ENSG00000290851, UBR4, EMC1-AS1, ENSG00000283234, GALE, SRSF10, RNU5D-1, DYNLT4, ENSG00000290041, MAST2, CDKN2C, LINC01767, ENSG00000234784, NEXN-AS1, PTGFR, SPATA1, GNG5, DNTTIP2, AL683887.1, AHCYL1, CEPT1,
DRAM2, TUFT1, AL365436.2, S100A12, F11R, HSPA6, RN7SL466P, AL356441.1, Z99943.1, ENSG00000250762, TMEM9, AL592146.1, AC244035.2, AC244034.2, ENSG00000271680, ENSG00000237074, CD55, HHAT, ENSG00000224727, ENSG00000233117, ENSG00000236420, ITGB1-DT, AC069547.2, ENSG00000232115, AC022387.2,
MICU1, BMS1P4-AGAP5, GLUD1P3, BMS1P4, ENSG00000290737, ENSG00000277981, ANKRD1, SLC25A28, ENSG00000260475, SH3PXD2A-AS1, SMC3, ENSG00000230165, CACUL1, TACC2, CHST15, AL589787.2, C10orf90, PKP3, AC011092.3, AC124276.1, HPS5, GTF2H1, ALKBH3-AS1, AC087521.3, CNOT12,
RNU6-933P, TAF6L, AP001160.2, SLC3A2, PPP2R5B, ENSG00000290026, POGLUT3, MIR100HG, MIRLET7A2, PRDM10, PRDM10-DT, RN7SL391P, ENSG00000255966, KLRD1, EMP1, ENSG00000257906, HDAC7, ENSG00000257649, IGFBP6, PTGES3, GRIP1, AC073530.1, GLIPR1, LINC02410, ENSG00000257994,
NT5DC3, ENSG00000257327, CORO1C, ERP29, TMEM116, LOC105370024, TEX26-AS2, IPO5, ING1, ADPRHL1, TRAJ8, TRAJ7, TINF2, ENSG00000289979, DHRS1, NOP9, AL352984.1, ENSG00000258623, PAPLN, GPR68, AL135818.1, AL135818.2, ENSG00000258793, KLC1, ENSG00000137843,
C15orf62, ENSG00000251161, AC007950.2, LRRC49, LOC124903523, PRMT2IP, ENSG00000279235, IL16, EFL1, UNC45A, ENSG00000258754, AC015660.5, NHERF2, MEFV, HMOX2, AC087190.2, VPS35L, ABCA15P, IL21R, NPIPB8, ENSG00000238045, SETD1A, AC135048.3, LOC100421259, CHD9NB,
ENSG00000260851, ENSG00000280163, RNA5SP429, LINC01227, AC093519.2, TUBB3, AC092143.2, EMC6, TAX1BP3, ARRB2, SOX15, AC118755.1, PMP22, LOC124903940, SPECC1, KSR1, ENSG00000263370, RFFL, GRB7, KRTAP2-4, KRT16, OSBPL7, ENSG00000263798, SPOP, DLX4,
RNF43, MRC2, LOC107985020, ENSG00000290457, SEC14L1, C1QTNF1-AS1, AFG3L2, ENSG00000279962, ENSG00000280365, ENSG00000267101, ENSG00000266304, TMEM259, ATP8B3, MFSD12, AC005786.2, PNPLA6, AC022146.2, ZNF562, ENSG00000267582, TPM4, ARRDC2, GDF15, UBA52, SERTAD1, AC010271.2,
ENSG00000213904, PLAUR, RSPH6A, BBC3, EMP3, DBP, ENSG00000267099, EPS8L1, AC010327.5, AC010327.7, ZNF460-AS1, AC093904.1, ADAM17, ENSG00000271855, ASXL2, SRSF7, GEMIN6, LINC01913, LOC105369165, RAB1A, SPRED2, PCBP1-AS1, LOC105373496, KANSL3, AC092675.1,
FHL2, MIR4435-2HG, RNU4ATAC, ENSG00000265451, UBXN4, PSMD14, PSMD14-DT, LINC01960, HECW2-AS1, NIF3L1, PPIL3, CFLAR, SNORD70, ENSG00000229647, LINC00607, SP100, AL121890.5, FERMT1, BFSP1, NOL4L, FER1L4, AL035420.3, CTSA, NEURL2, MIR298,
APP, MAP3K7CL, RHBDD3, EWSR1, RNU6-564P, AC004832.4, AC004832.5, ENSG00000288777, CSNK1E, SUN2, LOC101927202, MIR1249, LOC124905134, TBC1D22A, TRCR1, ATG7, ANKRD28, LOC124906232, IQCF1, RFT1, GBE1, ENSG00000184220, ZBED2, SLC49A4, HSPBAP1,
ACAD9, ACAD9-DT, RASA2, PLS1, SIAH2, ENSG00000289005, GPR87, ENSG00000290079, LEKR1, LINC00880, KPNA4, KRT8P12, AC061708.1, B3GNT5, TFRC, LINC00885, ENSG00000289219, RNF168, ACOX3, SLC2A9-AS1, TLR6, LOC101928893, PRKG2-AS1, H2AZ1, SCOC,
IL15, ENSG00000287226, ENSG00000289249, MIR4276, AC122719.3, ENSG00000279450, ENSG00000188850, ENSG00000280159, IL31RA, ACTBL2, MEF2C, STARD4, STARD4-AS1, ENSG00000288758, AC005355.1, VTRNA1-1, ENSG00000292256, CSF1R, AC008676.1, LINC01411, ENSG00000271361, ENSG00000288612, AL138831.2, ENSG00000288904, F13A1,
TFAP2A-AS2, TFAP2A, NUP153, ENSG00000272269, ZSCAN31, ENSG00000270896, PPP1R11, MDC1, TUBB, PSORS1C1, HSD17B8, TCP11, SRSF3, TFEB, HSP90AB1, ENSG00000164393, EFHC1, DST, SCAT8, IBTK, LINC02532, IFNGR1, ENSG00000236591, RAET1E, ENSG00000285991,
RAET1L, FBXO5, AL080276.2, AC093627.1, SUN1, ADAP1, LFNG, DAGLB, ENSG00000244167, AC006482.1, IGF2BP3, ENSG00000196295, DDC-AS1, SRI, ZCWPW1, MEPCE, RNU6-1136P, LINC02577, COG5, IFRD1, ENSG00000279086, ENSG00000289434, LINC00513, LINC-PINT, CALD1,
TRBV30, ENSG00000289938, ENSG00000270729, KRABD3, AC105046.2, SARAF, AC044849.1, RPS5P5, ENSG00000278914, POLR2K, AP001208.1, SLC25A32, DCAF13, RN7SKP155, AC135166.1, TRIB1, DENND3-AS1, THEM6, LNCOC1, PDCD1LG2, IFT74, PLAA, RIGI, ENSG00000279489, AL133410.1,
RNU4-53P, ENSG00000270954, LINC02843, ENSG00000289123, MSANTD3, LOC100288416, TXN, SNX30, ENSG00000226604, AL513122.2, MIR181A2HG, ZBTB43, URM1, RALGDS, AL669970.2, LINC02846, AL592164.2, LINC02243, DNASE1L1, SCNN1D, CAMTA1, ENSG00000237436, CTNNBIP1, KIF1B, EPHA2,
ENSG00000227959, LINC02783, ENSG00000158747, MUL1, SH2D5, AL663074.1, LINC02596, XKR8, AL512288.1, EIF3I, ZNF362, TRAPPC3, MAP7D1, LSM10, RRAGC, RRAGC-DT, RNA5SP44, RLF, ZFP69B, SLC2A1, SLC2A1-DT, MMACHC, CCDC163, RAD54L, ORC1,
PRPF38A, OMA1, AL035411.3, JUN, ENSG00000290013, AL136985.2, ENSG00000248458, FUBP1, AC092807.1, ZNF326, ENSG00000228175, GCLM, LOC101928334, ENSG00000228420, CHI3L2, PHTF1, DENND2C, NRAS, LOC105378933, AL139420.2, ENSG00000244619, PEX11B, GNRHR2, S100A10, LCEP1,
S100A5, S100A3, S100A4, UBAP2L, LTAP1, IL6R, SLC50A1, TRIM46, KRTCAP2, LAMTOR2, UBQLN4, NTRK1, IFI16, AIM2, ENSG00000290105, ARHGAP30, NECTIN4, DEDD, NDUFS2, FCRLB, ATF6, ATF6-DT, LINC01363, BLZF1, NME7,
ABL2, SMG7-AS1, RO60, UCHL5, ENSG00000232296, KLHL12, MDM4, LEMD1, YOD1, ENSG00000228081, AL034351.3, NTRAS, LINC02608, LINC02257, AL513314.2, CAPN8, SEPTIN7P13, SNAP47, MRPL55, AL360006.1, LINC01348, LYST, RN7SL148P, AL513303.1, MANCR,
LINC00707, ENSG00000285988, STAM, STAM-DT, KIAA1217, ENSG00000279029, RN7SKP241, RNU6-1067P, ENSG00000234811, BMS1, AL353801.3, NCOA4, SGMS1, ENSG00000226200, ARID5B, ADO, LOC124902444, PSAP, ENSG00000289592, SEC24C, LOC124902453, ADK, LINC00857, GHITM, LDB3,
ENSG00000272734, IFIT3, KIF11, MYOF, ENTPD1-AS1, DNMBP, ITPRIP, CCDC186, MIR2110, RNU6-1090P, AL357127.1, ENSG00000288757, ENSG00000226900, RPL5P28, IFITM10, AC051649.1, SLC67A1, RRM1, PPFIBP2, ENSG00000289518, LOC101928008, IRAG1-AS1, EIF4G2, LOC101928053, ENSG00000255400,
BTBD10, AC021269.3, COPB1, LDHA, ENSG00000255270, BBOX1, TCP11L1, NAT10, EHF, IFTAP, RAG2, PACSIN3, AP000781.1, PRPF19, ENSG00000257052, ENSG00000256196, AP001363.2, TMEM179B, AP001160.3, FKBP2, LOC114841035, CDC42BPG, SYVN1, CDC42EP2, ENSG00000279093,
RELA, RELA-DT, FOSL1, CST6, BRMS1, MIR6860, KDM2A, PITPNM1, FADD, CTTN, ENSG00000246889, ARAP1, RELT, POLD3, GDPD5, CLNS1A, CREBZF, SYTL2, SLC36A4, YAP1, ENSG00000270868, MMP10, CASP4, AP001267.4, HMBS,
NLRX1, AP001977.1, UBASH3B, GRAMD1B, VWA5A, ENSG00000255983, LPAR5, LRRC23, CLEC2B, RPL37AP9, EPS8, LINC00941, ENSG00000226472, ENSG00000290531, SLC38A2, RPAP3, ENSG00000257433, ZNF641, AC090115.1, TMBIM6, RACGAP1, LIMA1, ENSG00000257531, SMAGP, GALNT6,
KRT8, EIF4B, SP1, ENSG00000257477, RDH5, MYL6B, BAZ2A, STAT6, SLC16A7, PPM1H, RPL21P18, SLC35E3, MDM2, YEATS4, ATP2B1, ATP2B1-AS1, ENSG00000257725, LINC01619, LOC105369908, MIR7844, APAF1, ENSG00000279925, VHRT, MAP1LC3B2, HSPB8,
CIT, SRSF9, RNF10, LOC128071547, AC069209.1, AC069209.2, GTF2H3, EIF2B1, ENSG00000256128, PARP4, ENSG00000236094, DCLK1, ALG5, EXOSC8, RB1, RB1-DT, GUCY1B2, SSR1P2, ENSG00000287330, ENSG00000227248, TRAV13-2, ENSG00000256221, ACIN1, PABPN1, IPO4,
AL136295.17, KHNYN, CBLN3, AL136298.1, SEPTIN7P1, MIR4503, LOC112268136, RN7SKP193, ENSG00000258503, AL163953.1, FBXO34, FBXO34-AS1, L3HYPDH, RBM25, ENSG00000258813, TMED10, AL691403.2, LINC01629, POMT2, GSTZ1, ADCK1, ENSG00000275198, AL158800.1, SNORD114-5, LOC124903418,
ENSG00000225746, SNORD114-14, SNORD114-15, SNORD114-22, SNORD114-21, SNORD114-29, ENSG00000289862, ENSG00000261635, ENSG00000259380, EIF2AK4, AC013356.3, LOC105376713, ZNF106, SORD2P, LOC124900354, GABPB1, GABPB1-IT1, ENSG00000244879, AC018904.2, ENSG00000278513, RPS27L, MAP2K1, SMASR, ENSG00000259265, IDH3A,
ISG20, ENSG00000261549, RNU7-195P, ZNF774, LINC01585, NPRL3, AL023881.1, MIR5587, UNKL, LOC101929566, CLDN9, TRIDDENT, ENSG00000288935, UBALD1, GRIN2A, AC010333.3, SMG1, ENSG00000260352, ENSG00000283421, AC008870.1, ENSG00000284685, ZNF764, ZNF668, AC135050.4, AC007491.1,
AC092140.1, POLR2C, KIFC3, RIPOR1, DDX19B, ENSG00000260537, ENSG00000260156, WDR59, BCAR1, PKD1L2, OSGIN1, CLMB, ANKRD11-AS2, DRC4, MIR22HG, CLUH, AC005696.1, CTNS, SHPK, ENSG00000262304, LOC105371509, ACADVL, DLG4, AC005703.2, MIR1288,
SNHG29, ENSG00000277108, AC022596.2, SACK1G, MFAP4, ENSG00000233098, PHF12, NSRP1, AC104984.2, hsa-mir-423, MIR423, MIR3184, AC011840.3, ENSG00000279431, EVI2B, ZNF207, MIR632, AC022916.4, SLFN12, SYNRG, AC243585.2, KRTAP4-6, AC019349.1, KRT15, RNA5SP442,
TUBG1, RETREG3, VAT1, G6PC3, MIR6782, AC015936.2, PLEKHM1, ENSG00000263293, AC018521.3, SNX11, ATP5MC1, AC027801.3, MRPL27, EME1, ANKRD40, MILR1, POLG2, RGS9, FDXR, ERLN, AC087289.5, SRP68, MFSD11, SRSF2, MIR636,
SLC25A10, MAFG, MILIP, AC132872.1, LINC01970, NDC80, METTL4, ENSG00000263682, ENSG00000266955, TUBB6, RNU6-316P, AC106037.3, ENSG00000267764, ENSG00000267322, NEDD4L, ENSG00000252284, LINC01893, PTBP1, AC012615.1, SGTA, ENSG00000289543, TIMM44, AC010336.8, ENSG00000267082, CCDC159,
ENSG00000267598, YJU2B, UCA1, CLEC4OP, ELL, HOMER3, ENSG00000269019, LPAR2, ZNF276-AS1, LINC00662, LINC02987, LINC01531, LIN37, ENSG00000280023, SPINT2, C19orf33, ECH1, ZFP36, TIMM50, RABAC1, DEDD2, ZNF230, ZNF230-DT, CEACAM16-AS1, AP2S1,
NPAS1, PRR12, PRMT1, PNKP, TBC1D17, AKT1S1, IL4I1, ATF5, NUP62, KLK6, MYADM, RPS9, AC245052.1, AC020922.4, SSC5D, ZNF749, ZNF274, RPL23AP79, EIPR1, ENSG00000290023, HPCAL1, NOL10, RN7SL832P, AC106875.2, AC009486.1,
SMC6, GEN1, ENSG00000235497, CCDC121, GPN1, CLIP4, THADA, PPM1B, ENSG00000273106, ENSG00000285542, AC092839.2, ENSG00000288932, LOC105374780, AAK1, GMCL1, DYSF, RTKN, LINC01291, EVA1A-AS, MRPS9-AS1, TSLIG2, ENSG00000272994, MIR4435-2, ENSG00000278962, CKAP2L,
LINC01191, LINC01823, SFT2D3, HNMT, AC008063.2, AC019197.1, DHRS9, NFE2L2, ORC2, ENSG00000183308, CASP8, NBEAL1, RAPH1, ENSG00000223725, LOC105373854, ABCA12, MARCHF4, ENSG00000233143, MIR6809, AAMP, PNKD, TMBIM1, DNAJB2, PTPRN, INHA,
OBSL1, ENSG00000234193, SCYGR1, SP140L, NUCLEOLIN, GIGYF2, HJURP, MAB21L4, SRXN1, SDCBP2, AL359916.1, ENSG00000241690, C20orf141, PRNP, AL035045.1, NANP, ZNF337-AS1, HM13-AS1, RPN2, SRC, BLCAP, MIR3646, SERINC3, DDX27, PTPN1,
RIPOR3-AS1, ZNF217, MIR4756, ENSG00000130703, ADRM1, RPS21, RPS21-DT, ENSG00000273812, ENSG00000289634, SLCO4A1-AS1, ASMER1, MIR99AHG, ENSG00000226580, MIR155, AP001442.1, GRIK1-AS3, ENSG00000237945, RCAN1, ENSG00000205622, ENSG00000227702, ITGB2, AP001476.3, LOC107985532, MIR301B, MIR130B,
ENSG00000249590, PES1, Z82244.1, NCF4-AS1, TRIOBP, MICALL1, MAFF, APOBEC3B, LOC124905119, TNRC6B, MRTFA, POLDIP3, Z93241.1, RNU12, PACSIN2, RTL6, KIAA0930, LOC730668, ENSG00000273272, ENSG00000289947, ARL8B, IL17RC, ENSG00000288550, CIDECP1, CSTBP1,
PPARG, DPH3, OXNAD1, TGFBR2, KLHL25P1, ENSG00000223899, GOLGA4, GOLGA4-AS1, CCR3, CCRL2, CCR5AS, LINC02009, CCDC12, SMARCC1, TREX1, ARIH2, ARIH2OS, RHOA, TCTA, ENSG00000290318, LOC124909383, DNASE1L3, RN7SL418P, ALCAM, AC079382.2,
CIP2A, DZIP3, AC126182.3, SEC61A1, ENSG00000289351, ATP2C1, ENSG00000288700, AC117383.1, SERP1, SELENOT, RPL22L1, KLHL6-AS1, FETUB, LOC101929106, AC069213.1, TM4SF19, ENSG00000273331, RN7SL738P, FAM86EP, ENSG00000253917, TRMT44, AC110790.1, RNU7-11P, LNX1, SRP72,
ENSG00000289393, LINC02380, SHROOM3, ANXA3, ENSG00000245322, RPL21P49, SGMS2, MCUB, ENSG00000243280, SLC7A11, NR3C2, SH3D19, RN7SL446P, TRIM2, ENSG00000250771, TMEM144, RXFP1, ETFDH, C4orf46, LINC01179, AC080188.1, CLCN3, SPATA4, AC074194.1, LRP2BP,
ANKRD37, CCT5, ATPSCKMT, ENSG00000271980, TTC33, ENSG00000248846, TNPO1, NSA2, GFM2, ST13P12, ENSG00000250156, LYSMD3, ENSG00000250362, CHD1, LOC100289230, PAM, ARL14EPL, MARCHF3, ENSG00000249312, FNIP1, ENSG00000273217, ENSG00000279584, PITX1-AS1, CTNNA1, CTNNA1-AS1,
PSD2-AS1, SRA1, ARAP3, ENSG00000289478, SPRY4, LINC01844, ARHGAP26, SH3RF2, GRXCR2, SH3TC2, MIR584, SH3TC2-DT, ATOX1, ADAM19, AC008703.1, AC091820.2, KRT18P41, LINC01366, AC008429.3, CREBRF, ENSG00000280139, NHP2, ENSG00000289726, AL033381.2, GMDS,
GMDS-DT, MIR4645, LINC01011, TGILR, FARS2-AS2, BLOC1S5, BLOC1S5-TXNDC5, GCNT2, ENSG00000286631, CAP2, RNU6-263P, AL022726.1, CDKAL1, KIAA0319, H4C8, ENSG00000289447, ABT1, ZNF165, RN7SL471P, MICB, VWA7, HLA-DOB, AL645941.1, AL645941.3, HCG25,
GLO1, MDFI, ENSG00000245261, SLC29A1, ADGRF4, LOC128092246, LINC01564, PRIM2, TENT5A, CYB5R4, AKIRIN2, ENSG00000226455, ENSG00000283010, ENSG00000289501, DSE, HINT3, TNFAIP3, ENSG00000237499, STXBP5-AS1, PPIL4, ULBP2, ULBP3, ENSG00000218996, ENSG00000226193, LINC02901,
RNU6-293P, ENSG00000287656, AL445307.1, ENSG00000223485, WDR27, C6orf120, ENSG00000285733, MICALL2, ENSG00000225981, MIR589, AC006483.2, HDAC9, CREB5, ENSG00000227014, HERPUD2, HERPUD2-AS1, MRPS24, MIR6838, VOPP1, GTF2I, SNORA14A, ENSG00000289059, YWHAG, LOC100420647, CYP3A51P,
PPP1R35, PPP1R35-AS1, TRIP6, MIR6875, ENSG00000224415, SRPK2, AC004917.1, LINC01392, CAV2-DT, ENSG00000224897, HILPDA, HILPDA-AS1, ENSG00000273184, MKLN1, SLC35B4, CREB3L2-AS1, RNU6-1272P, ZYX, FAM131B-AS2, PRKAG2, ENSG00000290095, AC099552.5, INSIG1, INSIG1-DT, AC087269.3,
ENSG00000248538, ENSG00000289145, AP006248.6, RHOBTB2, ENSG00000289275, SDCBP, ENSG00000213003, EYA1, LINC01111, RNU7-174P, FLJ46284, RPS4XP10, RNF19A, RPS20P23, ENSG00000253395, AP001330.1, ENSG00000251003, CCN3, ENSG00000253819, LOC101927588, RNF139, RNF139-DT, LINC00964, LOC105375743, LOC105375750,
ENSG00000253438, PVT1, PTK2, SLC45A4, JRK, GSDMD, GPAA1, AL137071.1, RANBP6, AL513412.1, LURAP1L-AS1, LOC100130801, RPS6, AL451137.2, CAAP1, AQP3, UBAP1, AL355377.4, ATOSB, TJP2, LOC101927234, UBQLN1, UBQLN1-AS1, ENSG00000290644, NINJ1,
ZNF169, ZNF782, TRMO, AL499604.1, ELP1, ABITRAM, SUSD1, ENSG00000225513, RN7SL430P, HSDL2, AKNA, AL157829.1, PHF19, TRAF1, ZBTB6, TRUB2, COQ4, MIGA2, AL158151.4, IER5L, LINC01503, ENSG00000288956, FUBP3, LOC124900284, SURF6,
SLC25A6, ENSG00000287171, TBL1X, HMGN1P33, CLCN4, ENSG00000229083, TCEANC, ASB9, PIR, CA5BP1, DDX3X, DUSP21, UBA1, WDR45, ENSG00000288053, IQSEC2, RNA5SP507, GLA, HNRNPH2, CLDN2, TSC22D3, COL4A5, COL4A6, LONRF3, FUNDC2,
ISG15, AL139287.1, LINC01770, CDK11A, ENSG00000227775, SPSB1, RNA5SP40, PEX14, ENSG00000186301, CROCCP2, NBPF3, LINC00339, LINC01635, ENSG00000289694, PNRC2, SRRM1, AL445471.2, RPS6KA1, PIGV, SFN, SLC9A1, PHACTR4, LOC400748, ENSG00000229167, KHDRBS1,
TMEM234, MRPS15, MIR6732, SNIP1, AIRIM, ENSG00000235549, MACF1, LINC02811, MFSD2A, CCDC30, CCDC24, OOSP1P1, RNU6-369P, EIF2B3, LINC01144, TOE1, MUTYH, PRDX1, LRRC41, UQCRH, LINC01562, YIPF1, AL603840.1, ROR1-AS1, LINC01555,
ODF2L, GTF2B, KYAT3, RBMXL1, PALMD, AC099670.3, AL359258.2, AMPD2, DDX20, LOC101928718, PTPN22, AL591742.2, SIKE1, ENSG00000233730, WDR3, GDAP2, RNVU1-6, ENSG00000233396, AC239799.2, ENSG00000287978, ENSG00000286185, NOTCH2NLC, SNX27, MRPL9, OAZ3,
C2CD4D, S100A1, S100A13, SLC39A1, CREB3L4, AL358472.3, RPS27, ATP8B2, IL6R-AS1, GBA1, MSTO1, RIT1, BGLAP, AL590666.3, AL590666.1, SLAMF7, ENSG00000232879, C1orf226, ENSG00000285622, METTL13, SUCO, Z97198.1, AL139142.1, RABGAP1L, KIAA0040,
RASAL2, RASAL2-AS1, LAMC1, SMG7, IVNS1ABP, ENSG00000273004, GS1-204I12.4, ASCL5, IKBKE, SNX25P1, DTL, INTS7, ENSG00000291068, LOC101927143, LBR, AC099066.1, ENSG00000224436, RN7SL299P, LINC00184, GNG4, ZMYND11, AL731533.1, ENSG00000289882, ENSG00000289994, NET1,
IL15RA, ENSG00000238266, LINC00706, ENSG00000285845, ENSG00000237470, ARHGAP21, AL359546.1, ENSG00000237797, HNRNPF, HMGB1P50, UBE2D1, DDX50, RPS12P17, UNC5B-AS1, ENSG00000279406, USP54, AC073389.1, SAMD8, PRXL2A, KIF20B, AL157400.3, POLL, DPCD, GBF1, CALHM3,
SMNDC1, CASP7, RNH1, LOC124906938, DEAF1, RPLP2, TOLLIP, RNU7-50P, ENSG00000255159, DENND5A, TMEM41B, RPL21P97, ENSG00000254554, AMPD3, RNF141, CYP2R1, MIR6073, C11orf58, ENSG00000290957, LINC02742, ARL14EP, ARL14EP-DT, RCN1, CD44, CD44-DT,
TRIM44, MIR3973, HSD17B12, ZNF408, ARHGAP1, AC021573.1, SLC39A13, SLC39A13-AS1, CELF1, PATL1, CCDC86, AP000777.2, TMEM109, RAB3IL1, BSCL2, RTN3, ZFTA, ESRRA, RBM4B, ALDH3B1, LINC02747, MIR3165, SPCS2, XRRA1, ENSG00000255507,
GDPD4, RSF1, AAMDC, TMEM126A, MED17, AMOTL1, MAML2, BIRC3, CFAP68, FDXACB1, ENSG00000258529, MPZL2, ENSG00000280032, CENATAC, RPS25, TRAPPC4, ENSG00000283704, ETS1-AS1, NINJ2, TULP3, AC005912.2, RPS20P29, NECAP1, MAGOHB, AC007655.1,
LMNTD1, RNA5SP354, AC092747.1, SINHCAF, KIF21A, CNTN1, SCAF11, ENSG00000289046, RAPGEF3, SLC48A1, TUBA1B, ENSG00000258017, TUBA1C, ENSG00000258101, AQP5-AS1, SMARCD1, CERS5, MIR1293, ATF1, DAZAP2, KRT18, CBX5, HNRNPA1, CD63, MYL6,
MYL6B-AS1, PAN2, TIMELESS, RDH16, DCTN2, XPOT, RASSF3-AS1, RPSAP52, ENSG00000258090, E2F7, METTL25, CCDC59, ENSG00000258179, AC126178.1, METAP2, LTA4H, AC007513.1, SLC25A3, RPL9P24, NUP37, PARPBP, NUAK1, ENSG00000257221, AC007637.1, ANAPC7,
GPN3, FAM216A, GCN1, COQ5, PSMD9, ENSG00000256950, AC069503.4, LINC02985, DIABLO, CLIP1, ENSG00000289831, RSRC2, KNTC1, ENSG00000250091, MIR5188, CRYL1, LNX2, ENSG00000215486, ENSG00000215483, RN7SKP2, ELF1, ENSG00000289852, TPT1, ENSG00000170919, ZC3H13,
CPB2-AS1, LINC00561, SCEL, ENSG00000285448, ITGBL1, AL161431.1, AL161668.1, C14orf119, DHRS2, NRL, ENSG00000258897, BAZ1A-AS1, FOXA1, TTC6, FBXO33, LOC105370460, RPS29, RN7SL1, AL139099.1, DMAC2L, FRMD6, AL365295.2, CDKN3, ARID4A, PSMA3-AS1,
PALS1, ZFYVE26, TTC9, TTC9-DT, ENSG00000259115, ENSG00000258689, AC004817.3, ENSG00000133961, ACOT2, MIDEAS, ENSG00000258552, ENSG00000284959, AL136040.2, SNORD114-16, SNORD114-19, SNORD114-18, SNORD114-20, AL355836.2, ENSG00000258404, BAG5, BRF1, ENSG00000215296, ZNF770, NUTF2P6, CCDC32,
RMDN3, LOC105370792, SNAP23, CDAN1, EIF3J, EIF3J-DT, DUOXA1, USP8, SPPL2A, ENSG00000273674, GLDN, TMOD3, RNU6-90P, RPS13P8, ENSG00000259712, ENSG00000259709, SLTM, ENSG00000273721, TLN2, SMAD3, AC027237.4, UACA, ENSG00000235420, THSD4, HEXA,
HEXA-AS1, ENSG00000260729, SNUPN, ENSG00000260235, ENSG00000187812, ENSG00000291009, PSTPIP1, HYKK, ENSG00000270919, MIR5572, RNU6-380P, MIR549A, ENSG00000289704, AP3S2, U7, FAM174B, ENSG00000289464, AC012409.4, POLR3K, SNRNP25, ZNF263, ENSG00000140650, TMEM186, GSPT1, MIR365A,
PDXDC1, ENSG00000280265, ENSG00000291073, RABEP2, ENSG00000205534, ENSG00000279583, MAZ, AC009133.4, CD2BP2, ENSG00000260219, SRCAP, SRCAP-AS1, SHCBP1, AKTIP, MIR3935, HERPUD1, CFAP69P1, ENSG00000260148, AC027682.3, ENSG00000261884, SLC7A6, ZNF23, ZNF19, DHX38, TXNL4B,
AC009120.5, RNU6-237P, ZDHHC7, MIR5093, AC092127.1, GSE1, AC138512.1, APRT, AC092120.1, DBNDD1, CRK, MIR22, WDR81, AC090617.2, RAP1GAP2-AS1, TRPV3, ZZEF1, CYB5D2, ENSG00000279812, DVL2, ALOXE3, GAS7, SCO1, ADPRM, UBB,
ALKBH5, LOC102724624, B9D1, MAPK7, ENSG00000262681, WSB1, MIR4522, SPAG5, ENSG00000227543, ATAD5, RPS17P3, DUSP14, ENSG00000265799, RARA, TOP2A, KRTAP4-9, JUP, RAB5C, ENSG00000267261, ENSG00000267658, PSMC3IP, AC067852.5, CNTNAP1, CCR10, EZH1,
RPL27, LINC00910, ENSG00000288909, ETV4, MPP3, PLCD3, ITGA3, VEZF1, MTMR4, ENSG00000289147, PRR11, SKA2, CLTC, AC091271.1, VMP1, PTRH2, MAP3K3, CEP112, ENSG00000289587, KPNA2, ARSG, RNA5SP448, RECQL5, SAP30BP, SAP30BP-AS1,
FBF1, UBALD2, SNHG20, SCARNA16, MIR6516, LOC124904076, BAIAP2, AC139149.1, QTGAL, METRNL, THOC1, ENSG00000263884, YES1, AP000894.4, PTPN2, AC027449.1, LAMA3, ENSG00000289867, EPG5, ACAA2, SCARNA17, ENSG00000252139, MYO5B, TXNL1, AC027097.2,
KDSR, KDSR-DT, SERPINB5, SERPINB8, LOC105372165, DOHH, ENSG00000252408, EEF2, ENSG00000233270, ENSG00000284490, KHSRP, SLC25A23, ENSG00000167774, RPS28, NDUFA7, AC011511.3, ENSG00000167807, FDX2, TMED1, C19orf38, RAB3D, TMEM205, ECSIT, ZNF433-AS1, ENSG00000286098
